# PMC9376070-41419 2022 5157 MOESM18 ESM.xlsx-Sheet1-Table S4 Differentially Expressed Genes Of HNRNPC-KD And NC Cells Identified In The RNA-seq Analysis AR

Organism: Homo sapiens
Source: Enrichr library Rummagene transcription factors
Set type: gene sets mined from supplementary tables of open-access papers
Resource: https://rummagene.com/

Genes (901):
JCAD, UTP25, IFITM10, SERPING1, RAB27B, ZNF217, ZNF561, FHIP1A, HYAL3, ARHGAP32, H3C14, DENND2A, H4C15, SLC4A5, PYROXD2, MINDY4, CCND2, SORBS1, ITGAM, TLCD3B, RBBP6, MAP3K21, HSPA1A, PADI3, ERRFI1,
HYCC2, ANKRD22, DOK3, CERS4, SYNGR3, POMK, SCEL, RABL2A, TMF1, PYGO1, LIN28B, TMEM139, MREG, HLA-DOB, FIGN, ACP5, ABCA1, CST5, ZBTB11, PDZD8, SLC19A3, SLC23A3, PIKFYVE, COX7B2, SLC29A1,
SMARCD3, ANKRD12, SLC35D1, CHST6, PHLDA1, HS3ST2, GGT2P, DHRS2, INPP5J, TM7SF2, TUBB3, DSE, CEACAM3, MAP4K3, RND3, WTIP, AZGP1, MECOM, ACTN3, SYT8, SSH1, AASDH, PRR5L, LRRC8B, OGA,
GALNS, HACE1, PDZD2, ZEB1, CEACAM7, ZNF275, DSC2, EEF1A2, ACTRT3, RGS14, SHROOM2, ADGRG6, GFI1, TMEM168, COPZ2, SREBF1, HSF2BP, TGM5, MARCHF3, KRT9, CRACR2B, SLITRK6, ELL2, ZNF107, ZNF483,
FNIP1, DMXL2, PKN2, CLU, ATAD3B, GNB4, CBFA2T3, YAP1, RELL1, POGZ, HEXIM2, CARD9, WASHC2A, NHLRC2, MED23, RICTOR, IRAK2, PATL2, TNRC6A, AASS, TNFRSF10B, NT5M, TNFRSF11B, MT1X, CRYBB3,
FSD1, CD2AP, RBAK, NPB, HTRA3, SLC28A3, HSD3B1, MMP9, PFKFB2, LRRN4, ZBTB21, ERP27, ZNF397, TNFRSF10C, STK4, CNFN, MYSM1, ZNF852, SUCO, MORC3, ACOT7, RAET1L, GGTLC1, IL1A, BATF3,
PTPRE, TVP23B, WNT9A, RAB9B, BRICD5, ACOT1, SMG1, SERPINB10, GPD2, ARFGEF2, EHF, LAMA2, PRRG1, CLEC18A, SHLD2, PSG8, DUSP5, CHST5, H4C1, MEIS3P2, TRAM2, H4C8, PIK3C2G, SIRPB1, TAOK1,
CSF1R, GGT1, YBX2, TNFRSF18, HIVEP1, MORN3, CAMK1G, CD14, MAB21L4, ALPK2, SLC17A5, AMY1A, GNA13, FOXO3, DDX6, MTCL3, MYO15A, ID2, H4C6, H4C2, ARID2, CENPC, MN1, YOD1, CA11,
IGFL4, ALG10B, SSC4D, LATS1, RBM44, SATB1, TRPM2, UBN2, MAPK6, RNF19A, ITPR2, SLC12A6, MYBL2, PPP4R2, DRC3, BSCL2, ATP2A3, ARL5B, CHD2, MRTFB, PSG1, SSPN, TMPRSS3, DDX60, UVSSA,
DAW1, SUGCT, ZNF451, TCAP, NMU, NIPAL2, KLF9, ADSS1, NRGN, RANBP2, ZNF292, GNG2, USP9Y, KAT6A, SLC7A8, EEF1AKMT1, KLHL5, MEIS3, CHD1, SOWAHB, ROBO1, RNFT2, FIBCD1, NXPH4, REL,
RALGPS2, MCF2L, GHDC, SERPINI1, PCBD1, PHIP, SLAMF7, DDX3Y, SHC2, APOLD1, ERCC4, CLIP1, SWSAP1, PPP1R10, APOE, YTHDC2, TCP11L2, TDG, MB, ZNF322, RAI14, DUSP16, ZNF562, EIF2AK3, LAD1,
BIRC7, FHIP2A, ATAD3C, SLC9A7, RNF139, OVOL2, VSTM5, SLC13A5, PSEN2, LRRC39, RCBTB2, FRYL, AFDN, PSG6, CNIH2, L1CAM, PPP1R3B, VSTM2L, INCENP, LRRC10B, BCO1, WASHC2C, FASTKD5, LYST, DDTL,
NOCT, CCNT1, CD274, SYT14, NFAT5, CCNJ, RLF, GGT6, ULBP3, TLR6, CKB, ABCA4, SP4, MDM2, NHERF1, CAMK2A, MAST4, SNCG, TUBA1A, SIRPG, H4C9, BTBD7, FAM227B, GAA, PRSS56,
LMOD1, CEACAM1, CLEC18C, ACAP1, ZNF99, ANKHD1-EIF4EBP3, ARHGAP42, PER1, ARHGAP4, BRCA2, SLCO2A1, CYGB, TNNT2, ADAMTS9, CAMSAP2, ZDHHC20, TTLL10, AMY2A, SEMA5B, COL28A1, TMCC3, PRSS27, SLC38A2, GFY, AMY2B,
SRGAP1, PSME4, UNC5B, BIRC8, RAB26, UTP15, AFF4, MEOX1, B3GALNT2, LY6D, EP300, ECM2, PRR15L, CPEB3, GJC2, SMIM24, ZC3HAV1L, TGFBR3, ZKSCAN1, KIAA1755, DNAI4, NFYA, RABL2B, TEF, ZMAT3,
NOTCH2, MPP2, FAM216A, UQCC5, USP32, EFHD1, DNAH12, MARVELD2, H4C12, PLEKHB1, HECTD1, ADORA1, PDZK1, TMED7-TICAM2, GLP2R, ITGB6, CCDC92, RGS2, IL31RA, ZNF791, PSG9, ANKHD1, H4C14, RAB15, RTTN,
SMIM1, DAPK2, PIP5K1A, ELF1, ZBTB43, ETS1, RLIM, CEACAM6, ATP2B4, GPR158, DDX20, PIGA, HERC3, FAS, TNFRSF10A, ULBP2, LURAP1L, DMPK, CASKIN1, TTBK2, KLK5, RGS9, CSTA, LTB, ATAD2B,
QPRT, IZUMO4, PIERCE1, COXFA4L2, CRLF1, ZNF462, LIMA1, KMT2C, DNAJB1, LYG1, TVP23C-CDRT4, ANKRD37, NCF4, RGS7, DCBLD1, LSM11, HRCT1, OGT, PRR19, CRPPA, BLTP1, RNF222, CYSRT1, NUP153, H4C13,
LIMS2, OTUD4, H3C13, CYP1B1, OVGP1, CEACAM5, ALKBH2, SUSD2, PTMS, PSG7, PARVB, EPG5, PLEKHA8, MYO16, DLX3, APLP1, LUZP1, GLS, TVP23C, TMEM171, USP6, REEP2, AQP1, DOCK4, SYNPO2L,
KIF1B, UPK2, KIF21A, CALML5, ZFP91, PCF11, MGP, PER3, EXOC8, CFAP70, CASP14, DDT, HOXB5, AMY1B, TP53BP2, SURF2, RAB11FIP1, SIRT1, GNE, HSD3B2, CORO2B, HAP1, LTN1, ATP6V0D2, HIF1A,
MTUS1, RTBDN, DENND4C, GAMT, CCNL1, XRN1, FOLR1, COL9A3, PTPRZ1, XIAP, HOXB7, IGFL3, SULT1A3, DSG3, HDAC9, LYSMD3, OBI1, H4C3, CDK15, ATP6V0A4, SHLD1, TMEM270, H3C15, PSG3, PTX3,
SEC23A, SRGAP2, HR, NIPBL, SACK1B, PHLDB2, ZNF208, ARHGAP22, TAGLN, HRH1, CEP135, KLK6, SETD5, DUSP6, NFATC2, OSBPL6, POSTN, SLC19A2, ACOT2, ZNF266, FN3K, PLAG1, SPTY2D1, PRRC1, VASH1,
OXCT2, MYO15B, RASGRF1, ULBP1, ZNF426, CEP350, SULT1A4, CHD7, ADAMTSL3, HSPA1B, KRT17, MSX1, UBA6, CRTC1, MIOX, SECISBP2L, SCAF11, RNASEH2A, SPEN, ADPRH, TNKS2, ABL2, REEP6, MFAP3, VHL,
FOXD1, PROC, FILIP1L, DUSP9, ATP9A, ELAPOR1, TLE2, ALG11, BMAL2, APBB1, CMPK1, CBL, TERT, PSG4, NAA25, ALDH1A3, OLFML3, VGLL1, ADAM17, LRP12, ALOX15, ANKRD33B, CLIC3, MICAL3, ADAM11,
INPP5D, CLEC18B, MADCAM1, PTPRJ, FGD6, PER2, SNRNP25, TLR5, ZNF729, TOPORS, PCYT2, IVL, ARHGAP29, F3, COL11A2, ZDBF2, KLK7, BIRC6, FABP3, AHCTF1, ELOVL3, ABCA5, NGF, H2BC5, NEK11,
CEP97, PMVK, LFNG, NOXO1, MAML3, CLCN5, POLR2I, CEACAM21, SOX18, LAMTOR4, TRIM56, NCEH1, GDPD1, KRT23, NAV3, SYTL4, AAK1, SLC4A7, ZNF281, CNN1, DNAH6, MAP3K20, CST6, EAF1, LYNX1,
CEACAM4, PRRT4, PRRC2C, TNFAIP3, NBEAL1, COL5A2, BMP4, PPARA, DNAAF19, H4C16, BLTP3A, NEU3, RASA2, ADM, KMT2E, MIGA1, MEIS3P1, PLAC8, NR1D2, UTY, TET2, XYLB, RUNX2, SMCR8, RNF130,
RNF213, KLHL9, TH, NOS3, GGTLC3, ATP2C2, GARIN2, AOC1, KIF2A, LIN52, ALG10, GPCPD1, PLCXD3, CRIP2, AMD1, KCNK9, FERMT2, CAGE1, SPON2, SMAD1, STBD1, CRIP1, TST, TLL2, P3H3,
TNIK, GSTT2, SDR16C5, HBE1, KIAA0232, BRWD3, DENND2C, ZBED6, GNG11, ATAD3A, CELF6, BBX, PGF, ELK3, PDP2, NPW, YPEL1, ITGA6, CEP170, TNS2, CMTR2, MT2A, PAQR6, DIP2B, SERINC5,
RAET1G, CAMK2B, HIPK1, FBP1, MFAP2, FAM222A, FRRS1, IGFL2, AMH, LGALS9B, ECM1, ZC3H12C, PRR11, B4GALT6, ARC, LPIN2, ITGB8, RBP1, AMY1C, TNFRSF1B, ATG2B, CREB1, E2F3, TUBA4A, WDR37,
SPIN4, IFFO2, MCOLN2, H4C4, SPRY4, AKT3, BTBD8, MED13L, SERPINB2, GSTT2B, ARHGAP21, ELK4, KLHL11, PPRC1, SULT1A2, MTSS1, ADAM28, RBM12B, SNX30, ADAMTS14, ERICH2, MAP4K5, AEBP1, MPDZ, H4C5,
FUS, ZNF551, LGALS9, HEG1, IPMK, SLC39A4, ALDH4A1, EFNB2, USP24, BIRC3, B3GNT5, HELB, EBF4, KCNG1, SLC5A1, PDPR, SLC7A5, PJA2, GGTLC2, LRRC1, CYLD, CLIP4, LYN, GGT3P, HIVEP2,
APOC1, HES6, ZKSCAN7, SMAD6, LATS2, INTS2, GAS2L1, BNC1, TNFRSF9, RBMS1, CATSPERZ, SDE2, PHYHIP, MAP3K9, TBX1, WNT6, INTS9, H4C11, LYNX1-SLURP2, KDM7A, CNTF, HIPK2, DTNA, C5AR1, ASH1L,
MAD1L1, SASS6, RASAL2, CBS, TRIM34, CLDN1, SLC5A3, UGCG, PPTC7, ENTPD7, UBR5, BST2, GFPT2, IBTK, SHOX2, AVL9, BCL2L2, CPEB2, CRY1, SULT1A1, MYL9, HHIPL2, SSC5D, MCMDC2, YPEL4,
LGALS9C, RIC1, TNFRSF10D, SLC11A2, CFB, RAET1E, CACNG6, VIPR1, ZNF597, CCDC110, ITGAV, NPPB, QRICH2, HLA-DMA, SOCS5, LPP, ZNF91, OGFRL1, MTX3, STAT4, N4BP2, VTCN1, TPM2, MCRIP1, PDZK1P1,
PLEKHA8P1, CACNG4, MED13, MTF1, ARHGAP5, LNPEP, ZNF518A, KRT14, SLITRK5, DNAJB2, ITGA2, PRDM11, OR2B6, RBBP8NL, TMED7, CDSN, RBM15, GRHL1, NCOA7, SEC24A, ANKRD2, DNAJC15, JMJD1C, B4GALT5, SMURF1,
HSPA8

Study: PMC9376070
